microRNA set: mir-891
Species: Homo sapiens
Database: miEAA, miRBase Family precursor

microRNAs (2):
- hsa-mir-891b
- hsa-mir-891a
